Gene set: rRNA binding
Species: Homo sapiens
Database: Harmonizome dataset GO Molecular Function Annotations 2025
Description: Interacting selectively and non-covalently with ribosomal RNA. (Gene Ontology, GO_0019843)
Link: http://amigo.geneontology.org/amigo/term/GO:0019843
Set type: molecular function
Association: gene-molecular function associations from curated gene annotations
Measurement: association by literature curation

Genes (44):
ANG, CAVIN1, CIRBP, DDX28, DDX56, EMG1, ERAL1, ERI1, FASTKD2, FASTKD5, GTF3A, MAP3K20, MDM2, MRPL11, MRPL16, MRPL18, MRPS18A, MRPS18C, MRPS27, MRPS6, MRPS7, MTERF4, NGRN, NOL12, NOP53,
NPM1, PPAN-P2RY11, PTCD3, RCC1L, RPF2, RPL11, RPL12, RPL23, RPL5, RPLP0, RPS13, RPS3, RPS5, RPS9, RRS1, SBDS, TSTD1, UTP23, UTP25
